stem cell population maintenance
Caenorhabditis elegans, Gene Ontology annotations

The process by which an organism or tissue maintains a population of stem cells of a single type. This can be achieved by a number of mechanisms: stem cell asymmetric division maintains stem cell numbers; stem cell symmetric division increases them; maintenance of a stem cell niche maintains the conditions for commitment to the stem cell fate for some types of stem cell; stem cells may arise de novo from other cell types.

Identifier: GO:0019827
Parent terms: is a multicellular organismal process; is a maintenance of cell number
Child terms with annotated genes: germ-line stem cell population maintenance (2)
Aspect: biological process
Evidence codes: IMP mutant phenotype

Genes annotated directly (2):
- bro-1 (Core-binding factor subunit beta homolog bro-1): involved in, IMP PMID:17706957; IMP PMID:17933794
- elt-1 (GATA-type domain-containing protein;Transcription factor elt-1): involved in, IMP PMID:21829390

Further genes annotated to more specific terms (2):
- flp-6 (QQDSEVEREMM)
- hlh-2 (Helix-loop-helix protein hlh-2)
